# DORAMAPIMOD

Organism: Homo sapiens
Source: DGIdb

Targets (21):
- CDK8 (cyclin dependent kinase 8): DTC
- EGFR (epidermal growth factor receptor): DTC
- FLT1 (fms related receptor tyrosine kinase 1): DTC
- FLT4 (fms related receptor tyrosine kinase 4): DTC
- HCK (HCK proto-oncogene, Src family tyrosine kinase): TTD
- KDR (kinase insert domain receptor): DTC
- LCK (LCK proto-oncogene, Src family tyrosine kinase): DTC
- LYN (LYN proto-oncogene, Src family tyrosine kinase): DTC
- MAP4K4 (mitogen-activated protein kinase kinase kinase kinase 4): DTC
- MAPK10 (mitogen-activated protein kinase 10): DTC
- MAPK11 (mitogen-activated protein kinase 11): inhibitor; GuideToPharmacology
- MAPK12 (mitogen-activated protein kinase 12): inhibitor; DTC, GuideToPharmacology
- MAPK13 (mitogen-activated protein kinase 13): inhibitor; DTC, GuideToPharmacology
- MAPK14 (mitogen-activated protein kinase 14): inhibitor; ChEMBL, DTC, GuideToPharmacology
- MAPK9 (mitogen-activated protein kinase 9): DTC
- NTRK2 (neurotrophic receptor tyrosine kinase 2): DTC
- NTRK3 (neurotrophic receptor tyrosine kinase 3): DTC
- PDGFRB (platelet derived growth factor receptor beta): DTC
- PRKD2 (protein kinase D2): DTC
- TYRO3 (TYRO3 protein tyrosine kinase): DTC
- YES1 (YES proto-oncogene 1, Src family tyrosine kinase): DTC
